Organism: Sus scrofa
Source: Gene Ontology annotations
Aspect: biological process
Evidence codes: IBA biological aspect of ancestor; IEA electronic annotation; ISS sequence or structural similarity

Genes annotated directly (8):
- EGR2 (early growth response 2): involved in, ISS
- KLHL41 (kelch like family member 41): involved in, IEA
- LEMD2 (LEM domain nuclear envelope protein 2): involved in, IEA
- MYF5 (myogenic factor 5): involved in, IBA
- MYF6 (myogenic factor 6): involved in, IBA
- MYLK2 (myosin light chain kinase 2): involved in, IEA
- MYOD1 (myogenic differentiation 1): involved in, IBA; IEA
- MYOG (myogenin): involved in, IBA

Further genes annotated to more specific terms (3):
- MEGF10 (multiple EGF like domains 10)
- MSTN (myostatin)
- SIX4 (SIX homeobox 4)

GO term: skeletal muscle cell differentiation
The process in which a relatively unspecialized cell acquires specialized features of a skeletal muscle cell, a somatic cell located in skeletal muscle.
Identifier: GO:0035914
Parent terms: is a cell differentiation; part of skeletal muscle tissue development
Child terms with annotated genes: skeletal muscle satellite cell differentiation (3); skeletal muscle fiber differentiation (1)
